# adriamycin

Organism: Homo sapiens
Source: Harmonizome dataset GeneRIF Biological Term Annotations
Set type: biological term
Association: gene-biological term associations from literature-supported statements describing functions of genes
Measurement: association by literature curation

Genes (29):
- LANCL2 (LanC like glutathione S-transferase 2)
- WT1 (WT1 transcription factor)
- WNT5B (Wnt family member 5B)
- SOX2 (SRY-box transcription factor 2)
- ABCB1 (ATP binding cassette subfamily B member 1)
- CASP8 (caspase 8)
- ZNF43 (zinc finger protein 43)
- TP73 (tumor protein p73)
- TP53 (tumor protein p53)
- RRM2B (ribonucleotide reductase regulatory TP53 inducible subunit M2B)
- IGF1R (insulin like growth factor 1 receptor)
- ATP1B1 (ATPase Na+/K+ transporting subunit beta 1)
- NOTCH1 (notch receptor 1)
- ABCG2 (ATP binding cassette subfamily G member 2 (JR blood group))
- NANOG (Nanog homeobox)
- BIRC5 (baculoviral IAP repeat containing 5)
- TNFSF10 (TNF superfamily member 10)
- RUNX3 (RUNX family transcription factor 3)
- CRKL (CRK like proto-oncogene, adaptor protein)
- H2AX (H2A.X variant histone)
- TXN (thioredoxin)
- BAX (BCL2 associated X, apoptosis regulator)
- ATP5F1B (ATP synthase F1 subunit beta)
- STMN1 (stathmin 1)
- HSPA5 (heat shock protein family A (Hsp70) member 5)
- SHH (sonic hedgehog signaling molecule)
- PROK1 (prokineticin 1)
- CDKN1A (cyclin dependent kinase inhibitor 1A)
- POLD2P1 (DNA polymerase delta 2, accessory subunit pseudogene 1)
